# hsa-miR-4500

Organism: Homo sapiens
Source: Harmonizome dataset TargetScan Predicted Conserved microRNA Targets
Set type: microRNA
Association: target gene-microRNA associations predicted using conserved miRNA seed sequences
Measurement: association by computational motif search

Genes (1062):
CPEB1, DDI2, DNA2, COIL, GNPTAB, LRIG3, MAP4K3, TRIM71, ACVR1C, THAP9, MED28, ZNF583, ZNF322, SLC35D2, DDX19A, DDX19B, MRS2, ARHGEF38, LIN28B, HIF1AN, GDF6, C9orf40, GJC1, ERCC6, COL1A2,
APBB3, DVL3, FIGNL2, C8orf58, ADAMTS8, KCNJ11, LRIG2, HMGA2, MED8, HAND1, BRF2, ZNF341, ZNF347, TGFBR1, RPUSD3, THRSP, CASP3, RAMAC, ADRB2, KHNYN, YOD1, CNTRL, SEMA4F, SRD5A3, RNF170,
SERF2, DPH3, IGSF1, MSR1, DORIP1, AHCTF1, UHRF2, SYNC, PXT1, GEMIN7, MAP3K1, ZFYVE26, OLFM4, ATPAF1, FRAS1, SUB1, TMEM234, ZNF197, CDC34, TBKBP1, USP12, CD200R1, RRM2, KCTD21, CPA4,
BRWD1, NEK3, CCNJ, PLXND1, CCNF, TTC31, GALNT1, STX3, SMIM3, CCL7, QARS, PLEKHG6, CEMIP2, COL3A1, CDV3, GCNT4, PLA2G3, ACTR10, FZD4, USP38, ZNF879, BEGAIN, B3GNT1, LIPT2, SNX6,
XKR8, PALD1, SMUG1, SLC5A9, TGFBR3, ABCC5, LSM11, ACSL6, DPP3, CLDN12, AMT, IL13, MAPK6, NGF, CLP1, NAP1L1, UFM1, TNFSF9, FBXL12, UTRN, KLHDC8B, PRTG, TXLNG, KLHL31, FIGN,
SLC25A18, POLR2D, CCR7, TRMT13, FRMD4B, SFT2D3, COL14A1, PDPR, SCN11A, SLC52A3, EDN1, PEX11B, IGDCC3, IGF2BP2, IQCB1, IGF2BP3, CYB561D1, ZNF202, ARID3B, NPHP3, PLEKHG7, E2F5, FAS, PRPF38B, SLC60A1,
ABCB9, PLXNC1, CCDC71L, CLCN5, SLC30A6, LIPH, FGD6, SMARCAD1, PIGA, CEP135, ZNF689, MGAT4A, PLEKHA8, CLDN16, DLGAP4, SYNCRIP, RASGRP1, SCD, ARHGAP28, PAG1, POLL, GALE, ATP2A2, SIRAL2, CRCT1,
PTAFR, WIPI2, COL4A6, PUDP, SLC12A9, SEMA4C, CPM, GNG5, ZNF473, ZC3H3, ST8SIA1, OSMR, ZNF354A, PPT2, RSPO2, NRAS, BACE2, NDST2, CTHRC1, TRANK1, ESPL1, HDX, GPCPD1, CHUK, TAF9B,
LINGO1, NTN1, KLHL6, SLC66A1, RIOK3, GATM, WARS2, SLC25A27, TTLL4, PRMT2IP, SLC20A1, GAN, PPP1R15B, GAS7, DTX2, BZW1, HOXD1, ELP1, DMD, GALC, ANKRD49, PRDM2, NME6, DHX57, RANBP2,
RNF20, FASLG, ADRB1, LIN28A, FGF11, TP53, LPGAT1, BACH1, EIF4G2, IRS2, NKAPD1, STK40, ZSWIM5, NHLRC3, PGRMC1, RBMS1, IMPG2, TGDS, CDH22, SLC22A23, XK, ATOSB, AMER3, SLC25A24, SNX16,
ZNF566, DNAJA2, RFX6, TMEM143, NNT, KATNAL1, ADAMTS15, ZNF280B, PDE12, INTS6L, ADRB3, HTR1E, SOWAHA, FOXP2, AURKB, RUFY3, RUFY2, GXYLT1, STEAP3, INTS2, RNF5, ATP8B4, ARHGEF15, C3orf52, ZNF200,
ZBTB5, PARP8, SYT7, DAGLA, NUP98, LAMP2, EIF2S2, MYO1F, ICOS, DCUN1D3, EDEM3, GFOD1, DMP1, RAB11FIP4, LTN1, GRID2IP, POTEM, TMEM65, RGS16, CD86, BIN3, RBM38, SLC10A7, FNDC3A, SMC1A,
TTLL6, SLC2A12, PARM1, HMGA1, OSBPL3, USP24, MICAL3, PLPP6, RGS6, GALNT15, PLEKHH1, CCNY, PLEKHO1, RIMOC1, SLAMF6, OPRM1, GIPC1, OPA3, KCTD17, AFF2, VCF1, CYP19A1, LGR4, CDKN1A, TRIM41,
LCORL, AVEN, KMT2D, LORICRIN, E2F6, RTCA, RDX, ACTA1, TMPRSS2, BZW2, CEP120, ZNF784, GDPD1, STARD13, MYCN, NKD1, PARD6B, NOL4L, GLRX, IGDCC4, KLHL23, ARL4D, PRSS22, RBFOX2, PHOSPHO2-KLHL23,
SESTD1, MDM4, SFMBT1, DNAJC1, GYG2, ANKRA2, TRABD, GTF2I, BTBD3, SLC4A4, FAM135A, EEA1, USP32, MXD1, LBR, DDN, XRN1, IGF1R, PM20D2, SEMA4G, COL24A1, MARS2, EPHA4, SEC14L1, PKIA,
KLF9, GOLT1B, ZPLD1, GALNT2, RDH10, PBX3, ENTREP2, COL15A1, S100A8, SLC5A6, HABP4, COL1A1, SCYL3, GPR132, STIMATE, MASP1, DUSP1, SPRYD4, ERO1A, HIF3A, PBX1, PLD5, GPR156, DPF2, PAK1,
PIK3IP1, RBFOX1, ABHD17C, AKAP19, NME4, NDST3, ANKRD28, ERGIC1, B3GAT3, SLC38A9, CHSY3, FBXO32, CPD, TARBP2, HBEGF, GPR26, ATXN7L2, SMAP2, DLST, DUSP4, ACER3, BEND4, PMAIP1, NIPAL4, FNIP1,
ARL6IP6, RALB, ANKRD46, ATG4B, CHD4, FAXC, SWT1, TRHDE, GREB1, NYNRIN, THOC2, YIPF1, RAG1, RAB3GAP2, AEN, TMPPE, NID2, KIFC2, SLC31A2, EFHD2, GPAT4, ZFYVE16, PRKAA2, WASL, TAB2,
GAREM1, ISLR, POLR3D, GHR, CDK14, SENP5, DSG3, CCL3, CRBN, TIMM17B, WDR37, AASS, TBX5, CACNG4, MFSD8, KCNQ4, CPEB2, SYT1, EGLN2, ZNF641, RCN1, NTRK3, PPP2R2A, ELOVL4, USP6,
SYT2, MEIS2, KCTD16, ALKBH1, NEFM, CTPS1, IL6R, TSC22D2, NXT2, FARP1, PHACTR2, ADIPOR2, BCL2L1, SLC6A15, LY75, AGO4, MAP4K4, PBX2, SENP2, PPARGC1B, SLC6A1, ELF4, COL4A2, IL6, GK5,
TLNRD1, RAB22A, UHRF1, STRBP, SSH1, FNDC3B, CCDC141, SBNO1, ARK2C, DYRK1A, GOLGA7, NIPA1, SLF2, BTBD9, LMX1A, NPEPL1, HIC2, RNF7, GABRA6, ADAMTS5, RALGPS1, SLC25A4, STARD3NL, ACVR2A, IGF2BP1,
SNAI3, VPS26B, SNAP23, SLC16A9, SOX6, PLCXD3, HOXA9, ABL2, CYP46A1, AGO1, ZNF644, B3GNT7, SNX1, SLC16A14, BCAP29, E2F2, UBXN4, CGNL1, NLK, ABCC10, ACER2, TSPYL5, EPHA3, HELZ, DCAF15,
SOX13, AKAP6, TRMT1L, CAPN3, DNAAF9, COL4A5, CPED1, YPEL2, POGZ, KATNBL1, RICTOR, SEC31B, CDC25A, GRIK2, MED6, CAP1, CANT1, SLC16A10, MLLT10, PTPRO, EOGT, THBS1, CDCA8, UBE2G2, LIMK2,
SLC46A3, COL4A1, MBD2, DENND11, RTL9, OLR1, COL5A2, TET2, TSPEAR, GRPEL2, ARRDC4, LCOR, SLC30A4, POGLUT1, SEMA3F, PRR18, GPR137, USP44, SUCLG2, GDAP2, CMTM6, HDLBP, STARD9, TRPM6, GNAL,
STXBP5, SH2B3, IL10, SWSAP1, STAB2, UGGT1, ZNF710, ARHGEF7, MEX3A, CNOT2, CEP85L, RORC, FAM234B, CERCAM, SP8, RNF44, AGO3, CACFD1, ANGPTL2, VASH2, DYRK2, SDK1, GNAT1, CEP20, UTP15,
PTPRU, ARL5A, NAA30, MGA, CTSC, CBX5, TMEM121B, TSC1, CLASP2, EZH1, BTF3L4, LIMD2, CD200, AFDN, INO80D, POU2F2, USP47, SULF2, SPINDOC, CALN1, PLAGL2, MOB4, SMARCC1, MTUS1, SEC14L5,
HSPE1-MOB4, DAPK1, LMLN, TUSC2, ETNK2, IDH2, TMEM41A, CRTAP, BTG2, PCDH19, TMED5, BRD3, MDFI, TPP1, MATCAP1, HAS2, KREMEN1, ACVR1B, PPARGC1A, SKIDA1, USP21, NEXMIF, EEF2K, ZNF24, SRGAP3,
VSNL1, BRWD3, PTAR1, MEF2C, ADAMTS1, SOCS4, STX17, TIA1, AP1S1, PDP2, VAV3, LRATD2, LOXL4, DZIP1, IKZF2, CPSF4, DCUN1D2, AKT2, CCNJL, CHRD, NRARP, SNN, SLCO5A1, GOPC, RNF38,
TMEM26, ARID3A, SLC9A9, COL9A3, TMPO, LOXL3, TRIB1, RTKN, DLC1, YTHDF3, CALM1, P2RX1, RB1, SULF1, PAPPA, HTR4, BCAT1, LRFN4, CCND2, VGLL3, CPEB3, UNC5A, SLC31A1, DCAF8, KCNC1,
MMP11, NOVA1, SPEG, KCNC4, ARMC8, MEIS3, PLD3, ENTPD7, DNAJB9, SBK1, MYRIP, BLOC1S5, TMC7, RNF8, ZNF697, TASOR, PANX2, CBX2, ERCC4, GRK3, CDC42SE1, INPP5A, SLC37A4, RRAGD, ITGB3,
TMEM135, POC1B-GALNT4, CTNS, MAPK11, PSORS1C2, PXDN, GALNT4, FGF5, CACNA1I, PTPRD, STK24, ZNF512B, STYX, SREK1, ULK2, CERS2, ARHGAP20, PALM3, NSD1, COL11A1, ZKSCAN5, MFAP3L, GABPA, CRB2, FAM43A,
PLXNA4, SEC24C, MARCHF9, ZCCHC3, CCNT2, FBXL19, ATP7B, TECPR2, MYCL, PNKD, SYNJ2BP, SYT11, TSPAN2, TMOD2, CHST3, TEAD3, TRIB2, DENND6A, ATF7, TNFAIP3, LEPROTL1, CASKIN1, FZD3, CTIF, STRN,
MON2, DKK3, SMAD2, APBA1, CDC14B, RPS6KA3, BSN, TNFRSF1B, CDK6, AMOT, RAB40C, ADAMTS14, MAP3K2, PCGF3, HECTD4, PACS2, DUSP9, HOXC11, LDB3, NKIRAS2, WNK3, ARPP19, PDGFB, SH3RF3, IKBKE,
MYCBP, OTUB2, UBFD1, RAB8B, CEBPD, ATG16L1, MTDH, LRRC8B, SREK1IP1, DUSP16, SIM2, GSG1L, BLOC1S6, PYGO2, IGF1, ZNF81, CHD7, CRY2, LBH, NCOA3, AMMECR1L, SECISBP2L, NEDD4L, TTL, HLF,
CEP164, HOOK1, GAB2, ONECUT2, A1CF, KIF1B, TET3, MOSMO, SMCR8, SRGAP1, CPEB4, FKBP10, HK2, NOS1, CHD9, SLC30A7, TTC39C, NEMP1, ZBTB10, CCND1, SLC7A14, ZNF652, PHF8, SAMTOR, INSR,
SPTBN4, TSPAN18, BCL7A, LUC7L3, EPB41, ATXN7L3, USP20, TXLNA, MIB1, DUSP7, MEGF11, RRP1B, ETNK1, LRRC10B, PPTC7, NCOR1, RAB15, PTP4A2, FHIP2B, IFNLR1, PPP1R16B, IRGQ, IPO9, PLA2G15, CBL,
CCDC93, MTMR12, WNT1, ZNF516, ITGA11, SLC45A4, SNX30, MIEF1, ZNF362, YAF2, CACNA1D, TAOK1, L2HGDH, NLN, RBMS2, TRIOBP, SPCS3, C1GALT1, NUMBL, ITGB8, NRK, RUNX1T1, SOST, ZBTB39, MLXIP,
CD276, HCFC2, LRRC20, MTPN, MAPK9, FOXP1, FRS2, SLC8A2, BAHD1, DOCK3, IGLON5, DTX4, CSRNP3, KLF8, BLTP3A, LIMD1, MBTPS2, VANGL2, EDA, ZSWIM4, DNAL1, ZNF275, SPIRE1, CASK, PRDM1,
KIAA0930, APC2, NHLRC2, ATAD2B, DLGAP1, KPNA4, CBFA2T3, DPYSL3, ELK4, SCN5A, SCARA3, PRR14L, NCOA1, FBXO45, MAPK1IP1L, ACVR2B, DICER1, GABBR2, RASL10B, TEX261, ASPNAT, BNC2, ADCY9, ATG9A, SLC1A4,
RIMKLA, SPATA2, H2AZ2, LDLRAD4, PURB, SAP30L, PPARA, ATP2B4, NAPEPLD, CYTH3, HIPK2, CUX1, PCYT1B, APPBP2, HIC1, CACNA1E, TMTC3, ZNF740, ASPHD2, SCRT2, MTMR3, HS2ST1, B3GAT1, KPNA1, SURF4,
C1orf21, FREM2, TRIM67, SCN4B, KCMF1, ZMAT3, POU2F1, SLC4A7, ALPK3, PRRX1, CNOT6L, ANKRD12, MNT, DIPK2B, SMIM13, PEG10, PGM2L1, SAMD12, CALU, ATXN7L3B, UCHL5, FOXN3, TMEM178B, ICMT, MYO5B,
ANKFY1, CHIC1, ARFGEF3, NMNAT2, PRKAB2, RNMT, VCPIP1, TOR1AIP2, RIMS3, MAP3K3, ST3GAL1, MGLL, GNS, SCUBE3, EGR3, GRIN3A, PHC3, MGAT3, PITPNM3, MOB3B, OTUD3, DCX, TOB2, ATXN1L, MVB12B,
UBN2, ANKRD52, AKAP5, BBX, SOCS7, KCTD10, KIAA1549, AP4E1, XYLT1, SGCD, MEF2D, ZNF282

Link: http://www.targetscan.org/cgi-bin/targetscan/vert_70/targetscan.cgi?mirg=hsa-miR-4500
